12679940-Table2
Homo sapiens, Harmonizome dataset GeneSigDB Published Gene Signatures

Study: PMID:12679940
Link: http://genesigdb.org/genesigdb/signaturedetail.jsp?signatureId=12679940-Table2
Set type: PubMedID
Association: gene-PubMedID associations by PubMedID of publication reporting gene signature
Measurement: association by data aggregation

Genes (25):
ABCB7 ACTL6A AHCY ARCN1 BTG2 CANX EEF1D EXOSC9 GATM GMNN KHK LDHB MCM6 NTRK1 P4HB PABPC4 PDCD4 PIK3C2B PMM1 RBMX RGS2 RNPS1 SEPTIN2 SLC25A4 TKT
